# HBV genotype C C protein (gene: C)

Organism: Homo sapiens
Source: Enrichr library Virus-Host PPI P-HIPSTer 2020
Set type: human proteins that interact, or are predicted to interact, with a virus or viral protein
Resource: http://phipster.org/

Genes (72):
ABL1 AHCY APC APP ATM ATP5MC1 ATP5MC2 ATP5MC3 B2M BAG1 BAG3 BRCA1 CD244 CD7 CD8A CD8B CDK2 CSNK2A1 CTLA4 CTNNB1 CUL1 CUL3 EP300 ESR1 EZR
FN1 GAS7 GPA33 GRB2 GSK3B HGS HSPA4 HSPA5 HSPA8 IGSF3 IGSF8 IGSF9 MPZL1 MPZL3 MSN MXRA8 NPM1 OR10J1 P08107 PILRB PSMD1 RAD23B SCN3B SFN SIRPA
SIRPB1 SIRPB2 SRC STAT1 STAT3 STX3 SUMO2 TAP2 TRGV3 TRIB3 TRIM28 UBC UBD VARS1 VCAM1 VSTM2B YWHAB YWHAE YWHAG YWHAH YWHAQ YWHAZ
